Set: ZNF169 human tf ARCHS4 coexpression
Species: Homo sapiens
Database: Enrichr library ARCHS4 TFs Coexp
Set type: genes whose expression correlates most with the named gene across public RNA-seq samples
Resource: http://amp.pharm.mssm.edu/archs4

Genes (299):
TVP23C CMB9-22P13.1 ZNF969P GRM6 OPHN1 SLC35E3 DDX50P1 TMPRSS11BNL RP11-612J15.3 SPC25 TRNAU1AP ZBTB8A PEX26 AL354828.2 ZNF70 AP006285.1 CCR6 RASGRP3 ZNF283 CD300LD RBM48 GNRHR2P1 CYP3A43 IHO1 MTND1P10
RP11-355K23B.1 LGSN AFMID SLC9A4 USHBP1 OLA1P3 TLCD2 BNIP3P28 ACTG1P9 RNF168 POLR1G TMEM213 MKRN9P CNR2 HYKK HARBI1 SLC14A2 RHBG PTGDR SHE MANSC1 SYNJ2BP RP11-52B19.10 LRTOMT FBXW10
SLC25A45 AP005901.1 RP11-570L14.1 RP5-1000K24.2 ZNF774 ZNF891 MRPS17P1 C5AR2 ZC3H8 ZNF788P ZNF716 CEACAM22P ACBD7 LRRC57 MORN3 RP11-507M3.1 C3orf49 MGC2752 TMEM116 ZNF665 PDE4C TMEM105 TBXA2R HRH4 CENPCP1
RP11-307A17.2 XPNPEP3 CFAP74 INPP5B SRARP MGAT4C MSH5 LLNLF-187D8.1 SUZ12P1 C2orf81 WBP2NL RILPL1 L2HGDH GTF2IRD2 OR7D2 RP11-318G8.2 ORC4 PDCD6IPP2 CHRNB4 TRMT10B SPECC1L-ADORA2A YPEL1 RP11-310N16.1 LYPD5 SMC5
HNRNPA1P54 ADAM29 AMD1P4 TMEM266 VENTXP4 CA5A FRMPD3 HERC2P8 TERB1 KCP TSLIG3C FUT2 ZBTB8B MED15P9 CTD-2542C24.2 ZNF14 AC016712.1 BTBD7P1 KRTAP9-6 HERC2P5 EIF4A2P3 CRYBB2P1 BCL2L14 METTL2B NUGGC
AP006285.2 ZNF8 SCML4 ZNF273 PKD1L2 C12orf43 PSPN KB-1980E6.2 SH2D3A ST13P6 STRC RPS11P6 NUDT16L2P ZNF793 ZNF200 CCNB3P1 SPIRE2 CSAD RPS6KA5 ZNF90P3 WDR73 ZNF713 NEK8 CGAS BCAS4
ZNF320 HNRNPA1P53 AC110926.4 LRRC74B P2RX5-TAX1BP3 TCTN2 ASB18 IDO2 IZUMO2 ZNF93 LYRM4 SPATA6L TSPAN10 TRIM73 XXBAC-BCX105G6.12 ACOXL AP4S1 AC073065.3 AC156455.2 RRN3P1 AC073551.1 DAPK2 KIF6 ZNF527 RP4-701O16.5
HMGB1P8 CHST6 CTB-134H23.3 KLHL27 ZNF829 RP11-64K7.1 FBXL20 FTLP10 HCAR1 MDS2 ZNF780B CTD-2245F17.3 BOLL RP11-347J14.4 CFAP97D1 ZNF101 PRSS40A MOGAT3 PARP4P1 ZNF554 AMFR CTD-2521M24.4 GNRHR2 TPM4P1 FRMPD1
TSLIG1 FAM221A FAAP24 C4orf36 DOCK8-AS1 PCDHA4 ZNF383 CFAP92 PGBD4 APOOL SPACA6 RP11-111M22.2 RP11-286N22.8 MTCYBP22 RDH13 LRIG2 ZNF99 MTND4P30 MTO1 PCDHGA8 GEMIN6 RAD51D WASHC2EP NMNAT1 MCF2L2
ZNF382 FAM153CP KIR3DX1 ZNF506 UQCRHL RP11-2I17.1 ZNF442 TMEM192 C2CD3 CARD14 GPR155 YWHAQP5 RP11-270M14.1 PCDHB1 MPLKIP ADGRD2 ZDHHC24 RP11-466F5.6 HINFP CATIP HFE SLC36A2 XXBAC-BPG248L24.12 STOML1 XKR9
POLN NSRP1 HMGB1P39 ZNF674 ZNF726 CTC-281F24.3 CTD-2547L16.3 GFRAL RP11-331G2.6 WHAMMP3 LRRC36 MAS1 PLEKHF1 RPP14 HCG4B ZNF26 EFCAB11 SLC25A16 F2RL3 AP1S3 ZBTB25 RP11-586D19.1 PDE11A RP1-296G17.3 EARS2
ZKSCAN3 MPV17L TIPE3 LRMDA ZNF333 SPRYD4 CCDC121 CNKSR3 PPP5D1P SIGLEC7 TCEANC2 C2orf92 RP11-153I24.5 SCIMP ZNF445 AGO3 LINC02210 RP5-961K14.2 ATP1A4 CYLC2 ZNF850 DISP2 NPFFR1 ZNF556
